Structure: Cppaaaa
Species: Caenorhabditis elegans
Database: WormBase anatomy annotations
Description: Embryonic cell of pedigree Cppaaaa.
Identifier: WBbt:0006511
Parent terms: is a body wall muscle cell from C lineage; is a embryonic cell; is a VLR

Genes expressed here (3):
- hcp-3 (Histone H3-like centromeric protein hcp-3): uncertain, WBPaper00005281
- hlh-1 (Myoblast determination protein 1 homolog): WBPaper00001358; WBPaper00002044
- pha-1 (F-box domain-containing protein;FTH domain-containing protein): WBPaper00002047
